# SB-732881

Organism: Homo sapiens
Source: Probes & Drugs

Targets (20):
- AKT3 (AKT serine/threonine kinase 3): inhibitor; biochemical pActivity 5.78
- CAMK1G (calcium/calmodulin dependent protein kinase IG): inhibitor; biochemical pActivity 5.93
- CDK16 (cyclin dependent kinase 16): inhibitor; biochemical pActivity 6.26
- CDK17 (cyclin dependent kinase 17): inhibitor; biochemical pActivity 6.19
- CDK6 (cyclin dependent kinase 6): inhibitor; biochemical pActivity 5.96
- CDK7 (cyclin dependent kinase 7): inhibitor; biochemical pActivity 6.14
- CDK9 (cyclin dependent kinase 9): inhibitor; biochemical pActivity 6.52
- CDKL5 (cyclin dependent kinase like 5): inhibitor; biochemical pActivity 6.88
- EPHB2 (EPH receptor B2): inhibitor; biochemical pActivity 5.96
- ERCC2 (ERCC excision repair 2, TFIIH core complex helicase subunit): inhibitor; biochemical pActivity 6.01
- FER (FER tyrosine kinase): inhibitor; biochemical pActivity 5.9
- GSK3A (glycogen synthase kinase 3 alpha): inhibitor; biochemical pActivity 8.54
- GSK3B (glycogen synthase kinase 3 beta): inhibitor; biochemical pActivity 8.02
- MAPK7 (mitogen-activated protein kinase 7): inhibitor; biochemical pActivity 5.75
- NQO2 (N-ribosyldihydronicotinamide:quinone dehydrogenase 2): inhibitor; biochemical pActivity 5.8
- PDGFRB (platelet derived growth factor receptor beta): inhibitor; biochemical pActivity 5.76
- PIM2 (Pim-2 proto-oncogene, serine/threonine kinase): inhibitor; biochemical pActivity 5.78
- RIOK2 (RIO kinase 2): inhibitor; biochemical pActivity 5.66
- TNK1 (tyrosine kinase non receptor 1): inhibitor; biochemical pActivity 6.13
- TNK2 (tyrosine kinase non receptor 2): inhibitor; biochemical pActivity 6.02
